# PDLIM5

Organism: Homo sapiens
Source: Enrichr library BioPlex 2017
Set type: proteins that physically interact with the named protein or belong to its complex
Resource: http://bioplex.hms.harvard.edu/

Genes (10):
- EMILIN1 (elastin microfibril interfacer 1)
- PHF19 (PHD finger protein 19)
- METTL6 (methyltransferase 6, tRNA N3-cytidine)
- TPM2 (tropomyosin 2)
- PDLIM7 (PDZ and LIM domain 7)
- DENR (density regulated re-initiation and release factor)
- ATG14 (autophagy related 14)
- RWDD2B (RWD domain containing 2B)
- TULP3 (TUB like protein 3)
- NFATC2IP (nuclear factor of activated T cells 2 interacting protein)
